Organism: Arabidopsis thaliana
Source: Gene Ontology annotations (part 2 of 2)
Aspect: cellular component
Evidence codes: HDA high-throughput direct assay; IBA biological aspect of ancestor; IDA direct assay; IEA electronic annotation; ISS sequence or structural similarity; TAS traceable author statement

Genes annotated directly, continued:
- CPSF100: located in, HDA PMID:21533090
- AT1G30580: located in, HDA PMID:21533090
- AT5G22200: is active in, IBA | located in, HDA PMID:21533090
- AT1G76380: located in, HDA PMID:21533090
- NPC3: located in, HDA PMID:21533090
- AT5G13590 (uncharacterized protein): located in, HDA PMID:21533090
- AT1G64760: located in, HDA PMID:21533090
- AT1G17620: located in, HDA PMID:21533090
- TTN1: located in, HDA PMID:21533090
- AT2G41960: located in, HDA PMID:21533090
- UBP6 (ubiquitin-specific protease 6): located in, HDA PMID:21533090
- CKL6: located in, TAS PMID:16126836; IEA
- TUB9: located in, HDA PMID:21533090
- ABCG37: located in, HDA PMID:21533090
- AT1G49740: located in, HDA PMID:21533090
- AT1G42470: located in, HDA PMID:21533090
- AT2G28790: located in, HDA PMID:21533090
- NIT1: located in, HDA PMID:21533090
- AT2G35840 (Sucrose-6F-phosphate phosphohydrolase family protein): located in, HDA PMID:21533090
- MOR1: located in, HDA PMID:21533090
- AT5G14450: located in, HDA PMID:21533090
- TUA5: located in, HDA PMID:21533090
- PIP1A: located in, HDA PMID:21533090
- AT3G46320: located in, HDA PMID:21533090
- KT2/3: located in, HDA PMID:21533090
- AT3G07320: located in, HDA PMID:21533090
- PDCB4: located in, IDA PMID:19223515; IEA
- AT1G51538: located in, HDA PMID:21533090
- CYP706A2: located in, HDA PMID:21533090
- NSP4: located in, HDA PMID:21533090
- PIP2B: located in, HDA PMID:21533090
- RPL23AA: located in, HDA PMID:21533090
- LRX1: located in, HDA PMID:21533090
- AT3G28520: located in, HDA PMID:21533090
- ARLA1D (ADP-ribosylation factor-like A1D): located in, HDA PMID:21533090
- PLDDELTA: located in, HDA PMID:21533090
- AT5G37475: located in, HDA PMID:21533090
- AT2G37190: located in, HDA PMID:21533090
- AT5G62890: located in, HDA PMID:21533090
- AT3G12390: located in, HDA PMID:21533090
- AT5G06350: located in, HDA PMID:21533090
- APA1: located in, HDA PMID:21533090
- AT1G58983: located in, HDA PMID:21533090
- AT2G34300: located in, HDA PMID:21533090
- RKL1: located in, HDA PMID:21533090
- ASP2: located in, HDA PMID:21533090
- STM: located in, IDA PMID:29742441; ISS; IEA
- OXP1 (oxoprolinase 1): located in, HDA PMID:21533090
- APX3: located in, HDA PMID:21533090
- AT5G23110: located in, HDA PMID:21533090
- TUB7: located in, HDA PMID:21533090
- AT4G12520: located in, IDA PMID:26203923
- AT2G25270: located in, HDA PMID:21533090
- ALDH3H1: located in, HDA PMID:21533090
- E13L3: is active in, IBA | located in, IDA PMID:19223515; IEA
- AT1G51570 (Calcium-dependent lipid-binding (CaLB domain) plant phosphoribosyltransferase family protein): located in, HDA PMID:21533090; IDA PMID:28865150
- AT5G36200: located in, HDA PMID:21533090
- AT5G23400: located in, HDA PMID:21533090
- AT4G14360: located in, HDA PMID:21533090
- DIR1: is active in, IBA | located in, IDA PMID:23602565; IDA PMID:26203923; IEA
- CPK22: located in, HDA PMID:21533090
- CYP735A2: located in, HDA PMID:21533090
- AT2G16250: located in, HDA PMID:21533090
- LOS2: located in, HDA PMID:21533090
- RABA2c: located in, HDA PMID:21533090
- RAN3: located in, HDA PMID:21533090
- AT5G45280 (Pectinacetylesterase family protein): located in, HDA PMID:21533090
- HWI1: is active in, IBA | located in, IDA PMID:18215111; IDA PMID:21934146; IEA
- AT1G67650 (SRP72 RNA-binding domain-containing protein): located in, HDA PMID:21533090
- AT5G66310: located in, HDA PMID:21533090
- RD21A: located in, HDA PMID:21533090
- AT2G05760 (Xanthine/uracil permease family protein): located in, HDA PMID:21533090
- AT1G56145: located in, HDA PMID:21533090
- AT2G42270 (U5 small nuclear ribonucleoprotein helicase): located in, HDA PMID:21533090
- RPT3: located in, HDA PMID:21533090
- AT1G77800: located in, HDA PMID:21533090
- NAI2: located in, HDA PMID:21533090
- LACS2: located in, HDA PMID:21533090
- AT1G15420: located in, HDA PMID:21533090
- AFH1: colocalizes with, IDA PMID:30113309; IBA
- SS2: located in, HDA PMID:21533090
- SUVR4: located in, HDA PMID:21533090
- AT5G19440: located in, HDA PMID:21533090
- PEPR1: located in, HDA PMID:21533090
- AT4G22470: located in, IDA PMID:32481031
- AT3G45630: located in, HDA PMID:21533090
- DMS11: located in, HDA PMID:21533090
- RBL2: located in, HDA PMID:21533090
- EIF4A-2: located in, HDA PMID:21533090
- TOM2A: located in, HDA PMID:21533090
- AT2G27080: located in, HDA PMID:21533090
- HTB11: located in, HDA PMID:21533090
- PDCB5: located in, IDA PMID:19223515; IEA
- AT1G09640: located in, HDA PMID:21533090
- ATS9: located in, HDA PMID:21533090
- AT3G59110: located in, HDA PMID:21533090
- AT3G02420: located in, HDA PMID:21533090
- APX1: located in, HDA PMID:21533090
- AT5G60320: located in, HDA PMID:21533090
- AtLEA4-1: located in, HDA PMID:21533090
- TPLATE (ARM repeat superfamily protein): located in, HDA PMID:21533090
- AT2G44120: located in, HDA PMID:21533090
- cICDH: located in, HDA PMID:21533090
- AT1G61900: located in, HDA PMID:21533090
- RHM1: located in, HDA PMID:21533090
- AT4G18465: located in, HDA PMID:21533090
- AT3G21770: located in, HDA PMID:21533090
- ASG2: located in, HDA PMID:21533090
- HIS4: located in, HDA PMID:21533090
- CCD1: located in, HDA PMID:21533090
- AT1G69610: located in, HDA PMID:21533090
- AT2G01820: located in, HDA PMID:21533090
- AT1G10980: located in, HDA PMID:21533090
- IAA11: located in, HDA PMID:21533090
- CKI1: located in, HDA PMID:21533090
- FLA13: located in, HDA PMID:21533090
- AT3G03140: located in, HDA PMID:21533090
- AT1G05240: located in, HDA PMID:21533090
- AT1G52540: located in, HDA PMID:21533090
- SBP1: located in, HDA PMID:21533090
- BIR1: located in, HDA PMID:21533090
- SEC8: located in, HDA PMID:21533090
- LYM2: located in, HDA PMID:21533090
- AT5G51570: located in, HDA PMID:21533090
- BSK7: located in, HDA PMID:21533090
- GSTF6: located in, HDA PMID:21533090
- ATPMEPCRC: located in, HDA PMID:21533090
- VEL1: located in, HDA PMID:21533090
- AT3G25640: located in, HDA PMID:21533090
- AT3G53870: located in, HDA PMID:21533090
- GL22: is active in, IBA | located in, IDA PMID:22960910; IEA
- OMT1: located in, HDA PMID:21533090
- OPT3: located in, HDA PMID:21533090
- AT2G20450: located in, HDA PMID:21533090
- CHR5: located in, HDA PMID:21533090
- HIR1: located in, HDA PMID:21533090
- ABCC9: located in, HDA PMID:21533090
- AT5G20840 (Phosphoinositide phosphatase family protein): located in, HDA PMID:21533090
- AT1G31540: located in, HDA PMID:21533090
- NTMC2T2.1: located in, HDA PMID:21533090
- XTH4: located in, HDA PMID:21533090
- NACA3: located in, HDA PMID:21533090
- NSN1: located in, HDA PMID:21533090
- AT2G40660: located in, HDA PMID:21533090
- AT1G19260: located in, HDA PMID:21533090
- PDCB1: is active in, IBA | located in, IDA PMID:19223515; IEA
- AT1G23410: located in, HDA PMID:21533090
- MC4: located in, HDA PMID:21533090
- AT3G05230: located in, HDA PMID:21533090
- PDE135: located in, HDA PMID:21533090
- AIR9: located in, HDA PMID:21533090
- BON2: located in, HDA PMID:21533090
- AT2G46290: located in, HDA PMID:21533090
- AT1G48090: located in, HDA PMID:21533090
- SKS2: located in, HDA PMID:21533090
- CSY2: located in, HDA PMID:21533090
- SPS1F (sucrose phosphate synthase 1F): located in, HDA PMID:21533090
- SKS1: located in, HDA PMID:21533090
- COPT5: located in, HDA PMID:21533090
- Hsp70-15: located in, HDA PMID:21533090
- SKD1: located in, HDA PMID:21533090
- AT4G38950 (ATP binding microtubule motor family protein): located in, HDA PMID:21533090
- TTN7: located in, HDA PMID:21533090
- ENODL14: located in, HDA PMID:21533090
- AT5G26260: located in, HDA PMID:21533090
- TUB3: located in, HDA PMID:21533090
- AT4G23460: located in, HDA PMID:21533090
- AT3G07250 (RNA-binding (RRM-RBD-RNP motif) domain nuclear transport factor 2 family protein): located in, HDA PMID:21533090
- PDLP1: is active in, IBA | located in, IDA PMID:18215111; HDA PMID:21533090; IEA
- AT5G03870: located in, HDA PMID:21533090
- AT3G24480: located in, HDA PMID:21533090
- TCTP: located in, HDA PMID:21533090
- ABCG13: located in, HDA PMID:21533090
- GSTF9: located in, HDA PMID:21533090
- SUB: located in, HDA PMID:21533090; IDA PMID:25256344; IEA
- MYB122: located in, HDA PMID:21533090
- AT1G06700: located in, HDA PMID:21533090
- AT1G27400: located in, HDA PMID:21533090
- AT3G61260: is active in, IBA | located in, HDA PMID:21533090; IDA PMID:31575745
- SAE2: located in, HDA PMID:21533090
- AUF2: located in, HDA PMID:21533090
- sks5: located in, HDA PMID:21533090
- AT3G15380: located in, HDA PMID:21533090
- AT2G39210: located in, HDA PMID:21533090
- ABCC4 (multidrug resistance-associated protein 4): located in, HDA PMID:21533090
- AT1G15130: located in, HDA PMID:21533090
- AT3G54460: located in, HDA PMID:21533090
- PCAP1: located in, IDA PMID:22511869; IEA
- AT3G46650: located in, HDA PMID:21533090
- GASA5: located in, HDA PMID:21533090
- FLOT1: located in, HDA PMID:21533090
- AT5G64100: located in, HDA PMID:21533090
- RPL12-A: located in, HDA PMID:21533090
- MSH4: located in, HDA PMID:21533090
- ACT7: located in, HDA PMID:21533090
- EXL3: located in, HDA PMID:21533090
- MAKR4: located in, HDA PMID:21533090
- iPGAM1: located in, HDA PMID:21533090
- PIN1: located in, HDA PMID:21533090
- AT2G25980: located in, HDA PMID:21533090
- SIP2 (seed imbibition 2): located in, HDA PMID:21533090
- iPGAM2: located in, HDA PMID:21533090
- SULTR3;4: located in, HDA PMID:21533090
- HOG1: located in, HDA PMID:21533090
- RHM3: located in, HDA PMID:21533090
- PIP2;4: located in, HDA PMID:21533090
- AT3G14600: located in, HDA PMID:21533090
- TRM13 (Phosphatidylinositol N-acetyglucosaminlytransferase subunit P-like protein): located in, HDA PMID:21533090
- BSK1: located in, HDA PMID:21533090
- AT5G59850: located in, HDA PMID:21533090
- AMT2: located in, HDA PMID:21533090
- AT1G07750: located in, HDA PMID:21533090
- GAD5: located in, HDA PMID:21533090
- PRF1: located in, HDA PMID:21533090
- TUB2: located in, HDA PMID:21533090
- AT3G63290: located in, HDA PMID:21533090
- SRF1: located in, HDA PMID:21533090; IEA
- ERD4: located in, HDA PMID:21533090
- AT5G37980: located in, HDA PMID:21533090
- AT5G27850: located in, HDA PMID:21533090
- PEX11C: located in, HDA PMID:21533090
- AT4G12510: located in, IDA PMID:26203923
- AT4G02450: located in, HDA PMID:21533090
- AT1G68580: located in, HDA PMID:21533090
- ACA10: located in, HDA PMID:21533090
- LTP5: located in, HDA PMID:21533090
- AT3G45940 (Glycosyl hydrolases family 31 protein): located in, HDA PMID:21533090
- AT4G26870: located in, HDA PMID:21533090
- AT3G09630: located in, HDA PMID:21533090
- EXLA3: located in, HDA PMID:21533090
- PRR2: located in, HDA PMID:21533090
- SAP130b: located in, HDA PMID:21533090
- ABCA7: located in, HDA PMID:21533090
- AT5G35530: located in, HDA PMID:21533090
- AT1G71695: located in, HDA PMID:21533090
- MAT3: located in, HDA PMID:21533090
- SWP: located in, HDA PMID:21533090
- AT2G03933: located in, HDA PMID:21533090
- AT3G18860: located in, HDA PMID:21533090
- CDC48 (cell division cycle 48): located in, HDA PMID:21533090
- AT1G06030: located in, HDA PMID:21533090
- PAF2: located in, HDA PMID:21533090
- AT4G08850: located in, HDA PMID:21533090
- SYP121: located in, HDA PMID:21533090
- AGP31: located in, HDA PMID:21533090
- RBL4: located in, HDA PMID:21533090
- AT5G08230: located in, HDA PMID:21533090
- AT4G16380: located in, HDA PMID:21533090
- AT5G06970: located in, HDA PMID:21533090
- AT2G27260: located in, HDA PMID:21533090
- AT3G08930: located in, HDA PMID:21533090
- AT2G03300: colocalizes with, IDA PMID:27802841
- SEC5A: located in, HDA PMID:21533090
- AT4G27300: located in, HDA PMID:21533090
- BG_PPAP: located in, IDA PMID:17270015; HDA PMID:21533090; IEA
- AT2G25450: located in, HDA PMID:21533090
- GSTU5: located in, HDA PMID:21533090
- sks9: located in, HDA PMID:21533090
- AT2G41800: located in, HDA PMID:21533090
- AT1G67020: located in, HDA PMID:21533090
- BGLU21: located in, HDA PMID:21533090
- NAT7: located in, HDA PMID:21533090
- RTNLB3: located in, HDA PMID:21533090; IDA PMID:26353761
- DGK3: located in, HDA PMID:21533090
- TET8: is active in, IBA | located in, HDA PMID:21533090
- SYTA: located in, HDA PMID:21533090
- NHL2: is active in, IBA | located in, HDA PMID:21533090
- CCR1: located in, HDA PMID:21533090
- ABCB6: located in, HDA PMID:21533090
- ACT3: located in, HDA PMID:21533090
- BSK3: located in, HDA PMID:21533090
- HA2: located in, HDA PMID:21533090
- ALA2 (aminophospholipid ATPase 2): located in, HDA PMID:21533090
- emb2386: located in, HDA PMID:21533090
- COBL7: located in, HDA PMID:21533090
- AT5G15520: located in, HDA PMID:21533090
- AT1G07920: located in, HDA PMID:21533090
- AT5G20290: located in, HDA PMID:21533090
- MEE23: located in, HDA PMID:21533090
- TMKL1: located in, HDA PMID:21533090
- GAPC2: located in, HDA PMID:21533090
- AT4G12650: located in, HDA PMID:21533090
- DRT101: located in, HDA PMID:21533090
- FH4: located in, IDA PMID:16313636; IEA
- RABA1d: located in, HDA PMID:21533090
- MTO3: located in, HDA PMID:21533090
- AT3G57030: located in, HDA PMID:21533090
- AT2G19730 (Ribosomal L28e protein family): located in, HDA PMID:21533090
- AT2G30740: located in, HDA PMID:21533090
- TRM22: located in, HDA PMID:21533090
- PYK10: located in, HDA PMID:21533090
- GP ALPHA 1: located in, HDA PMID:21533090
- GSL05: located in, HDA PMID:21533090; IDA PMID:36645916
- AT4G31570 (nucleoporin): located in, HDA PMID:21533090
- TBL39: located in, HDA PMID:21533090
- AT1G22600: located in, HDA PMID:21533090
- EXL4: located in, HDA PMID:21533090
- GLP5: is active in, IBA | located in, IDA PMID:22960910; IEA
- RK3: located in, HDA PMID:21533090
- JAL33: located in, HDA PMID:21533090
- PDLP7: is active in, IBA | located in, IDA PMID:18215111; IEA
- AT1G43580 (Sphingomyelin synthetase family protein): located in, HDA PMID:21533090
- AT5G11700: located in, HDA PMID:21533090
- AT3G09200: located in, HDA PMID:21533090
- AT1G70770 (transmembrane protein (Protein of unknown function DUF2359, transmembrane)): located in, HDA PMID:21533090
- AT3G03960: located in, HDA PMID:21533090
- HIR2: located in, HDA PMID:21533090
- BGAL1: located in, HDA PMID:21533090
- ATM (Serine/Threonine-kinase ATM-like protein): located in, HDA PMID:21533090
- MSS1: located in, HDA PMID:21533090
- CPK32: located in, HDA PMID:21533090
- TPI: located in, HDA PMID:21533090
- ROC3: located in, HDA PMID:21533090
- AT2G42910: located in, HDA PMID:21533090
- SHOC1: located in, HDA PMID:21533090
- AT1G29965: located in, HDA PMID:21533090
- EMB2656: located in, HDA PMID:21533090
- EHD2: located in, HDA PMID:21533090
- LOS1: located in, HDA PMID:21533090
- THE1: located in, HDA PMID:21533090
- RPS18C: located in, HDA PMID:21533090
- PR5K: located in, HDA PMID:21533090
- AT3G63460: located in, HDA PMID:21533090
- AT3G26560: located in, HDA PMID:21533090
- AT5G18380 (Ribosomal protein S5 domain 2-like superfamily protein): located in, HDA PMID:21533090
- AT3G15480: located in, HDA PMID:21533090
- AT3G57490: located in, HDA PMID:21533090
- RPN1A (26S proteasome regulatory subunit S2 1A): located in, HDA PMID:21533090
- AT5G03660: located in, HDA PMID:21533090
- AT1G43910 (P-loop containing nucleoside triphosphate hydrolases superfamily protein): located in, HDA PMID:21533090
- PIP2A: located in, HDA PMID:21533090
- AT5G07980: located in, HDA PMID:21533090
- NADP-ME2: located in, HDA PMID:21533090
- AT2G01970: located in, HDA PMID:21533090
- SAM-2: located in, HDA PMID:21533090
- GSL8: located in, HDA PMID:21533090
- AT5G39850: located in, HDA PMID:21533090
- AT3G44850: located in, HDA PMID:21533090
- AT5G19090: located in, HDA PMID:21533090
- EMB2219: located in, HDA PMID:21533090
- DELTA-TIP: located in, HDA PMID:21533090
- J2: located in, HDA PMID:21533090
- AT4G17140: located in, HDA PMID:21533090
- SEC10: located in, HDA PMID:21533090
- AT2G43420: located in, HDA PMID:21533090
- AT3G11130: located in, HDA PMID:21533090
- AT4G12530 (Bifunctional inhibitor/lipid-transfer protein/seed storage 2S albumin superfamily protein): located in, IDA PMID:26203923
- AT5G25230: located in, HDA PMID:21533090
- CYP705A12: located in, HDA PMID:21533090
- AT3G05560: located in, HDA PMID:21533090
- PLDBETA1: located in, HDA PMID:21533090
- AT1G34030: located in, HDA PMID:21533090
- GSTF2: located in, HDA PMID:21533090
- DL1C: located in, HDA PMID:21533090
- HERK1: located in, HDA PMID:21533090
- AT3G44330: located in, HDA PMID:21533090
- AT5G49110: located in, HDA PMID:21533090
- ASHH3: located in, HDA PMID:21533090
- EMB2719: located in, HDA PMID:21533090
- CALS1: located in, HDA PMID:21533090
- AT1G15940: located in, HDA PMID:21533090
- ANNAT1: located in, HDA PMID:21533090
- AT5G17820: located in, HDA PMID:21533090
- ESM1: located in, HDA PMID:21533090
- G2484-1: located in, HDA PMID:21533090
- AT1G45000: located in, HDA PMID:21533090
- BSK5: located in, HDA PMID:21533090
- AT1G70600: located in, HDA PMID:21533090
- AT3G08680: located in, HDA PMID:21533090
- AT5G02870: located in, HDA PMID:21533090
- AT1G27170: located in, HDA PMID:21533090
- AT5G11980: located in, HDA PMID:21533090
- LysoPL2: located in, HDA PMID:21533090
- AT1G52950: located in, HDA PMID:21533090
- GOX1 (Aldolase-type TIM barrel family protein): located in, HDA PMID:21533090
- HIPP25: located in, HDA PMID:21533090
- TGG2 (glucoside glucohydrolase 2): located in, HDA PMID:21533090
- HB1: located in, HDA PMID:21533090
- AT2G44060: located in, HDA PMID:21533090
- ANNAT4: located in, HDA PMID:21533090
- SHD: located in, HDA PMID:21533090
- VIIIA: located in, HDA PMID:21533090
- AT3G61560: located in, HDA PMID:21533090; IDA PMID:26353761
- KAB1: located in, HDA PMID:21533090
- PME1: located in, HDA PMID:21533090
- AT4G34450: located in, HDA PMID:21533090
- AT1G57720: located in, HDA PMID:21533090
- AT1G30740: located in, HDA PMID:21533090
- AT2G04410: located in, HDA PMID:21533090
- AT3G48830: located in, HDA PMID:21533090
- AT3G25290: located in, HDA PMID:21533090
- AT1G10780: located in, HDA PMID:21533090
- AT4G31480: located in, HDA PMID:21533090
- AT5G59700 (Protein kinase superfamily protein): located in, HDA PMID:21533090
- DIN10: located in, HDA PMID:21533090
- PUB29 (plant U-box 29): located in, HDA PMID:21533090
- AT5G44020: located in, HDA PMID:21533090
- CK1: located in, IDA PMID:16126836; IEA
- PGY2: located in, HDA PMID:21533090
- UAP56a: located in, HDA PMID:21533090
- ENODL13: located in, HDA PMID:21533090
- SDG29: located in, HDA PMID:21533090
- ARO4: located in, HDA PMID:21533090
- AT5G18700: located in, HDA PMID:21533090
- FDM1: located in, HDA PMID:21533090
- AT2G41475: located in, HDA PMID:21533090
- AT3G07870: located in, HDA PMID:21533090
- LBA1: located in, HDA PMID:21533090
- AT1G74050: located in, HDA PMID:21533090
- PPI1: located in, HDA PMID:21533090
- SMT1: located in, HDA PMID:21533090
- UAP56b: located in, HDA PMID:21533090
- RALFL33: located in, HDA PMID:21533090
- AT3G47370: located in, HDA PMID:21533090
- AT1G22610: located in, HDA PMID:21533090; IDA PMID:28865150
- ARF11: located in, HDA PMID:21533090
- AT3G23750: located in, HDA PMID:21533090
- ARA1: located in, HDA PMID:21533090
- AT5G59840: located in, HDA PMID:21533090
- AT2G37870: located in, HDA PMID:21533090
- GRF7: located in, HDA PMID:21533090
- AT3G09500 (Ribosomal L29 family protein): located in, HDA PMID:21533090
- ABCB4: located in, HDA PMID:21533090
- JAL23: located in, HDA PMID:21533090
- CEL3: located in, HDA PMID:21533090
- AT2G38010: located in, HDA PMID:21533090
- AT5G56850: located in, HDA PMID:21533090
- TUB4 (tubulin beta chain 4): located in, HDA PMID:21533090
- PDLP6: is active in, IBA | located in, IDA PMID:18215111; HDA PMID:21533090; IEA
- AT4G38780: located in, HDA PMID:21533090
- c-NAD-MDH1 (Lactate/malate dehydrogenase family protein): located in, HDA PMID:21533090
- AT5G21105 (Plant L-ascorbate oxidase): located in, HDA PMID:21533090
- CNX1: located in, HDA PMID:21533090
- RBL3: located in, HDA PMID:21533090
- AT4G31140: located in, HDA PMID:21533090

Genes annotated directly: located in, IEA (13):
AT5G61750 SRF3 SRF7 SRF8 SRF4 AT3G10080 SRF6 ckl10 AT1G59910 GLP7 ATM2 CKL13 SRF5

Genes annotated directly: is active in, IBA (33):
AT1G61760, AT2G27270, AT2G35460, AT2G35970, AT3G01327, AT3G20590, AT3G20610, AT3G44220, AT3G52130, AT4G05220, AT5G05657, AT5G06330, AT5G22150, AT5G22160, AT5G48490, NDR1, NHL1, NHL12, NHL22, TET10, TET11, TET12, TET13, TET14, TET15,
TET16, TET17, TET2, TET4, TET5, TET6, TET9, YLS9

Genes annotated directly: is active in, IBA | located in, IEA (5):
GLP10 AT5G53730 PDLP8 GLP8 AT5G26700

GO term: plasmodesma
A fine cytoplasmic channel, found in all higher plants, that connects the cytoplasm of one cell to that of an adjacent cell.
Identifier: GO:0009506
Synonyms: plasmodesmata
Parent terms: is a cell-cell junction; part of symplast
Child terms with annotated genes: plasmodesmatal desmotubule (5); plasmodesmatal plasma membrane (1); secondary plasmodesma (1)
